Organism: Homo sapiens
Source: Alliance of Genome Resources disease annotations
Evidence codes: IAGP association of genotype and phenotype; IEA electronic annotation

Associated genes (1):
- XPNPEP3 (X-prolyl aminopeptidase 3): implicated via orthology, IEA based on ICP55 (Sce) | implicated, IAGP

Disease: nephronophthisis-like nephropathy 1
A nephronophthisis that has material basis in homozygous mutation in the XPNPEP3 gene on chromosome 22q13.2.
Identifier: DOID:0111117
Synonyms: NPHPL1; XPNPEP3-RELATED CONDITION
Parent terms: is a nephronophthisis
